Cell type: Mesenchymal stromal cell, Bone marrow
Species: Homo sapiens
Database: CellMarker 2.0
Cell Ontology: CL:0000134
Papers: Optimization of a flow cytometry-based protocol for detection and phenotypic characterization of multipotent mesenchymal stromal cells from human bone marrow. Cytometry. Part B, Clinical cytometry 2006 (PMID 16977637) | Human bone marrow mesenchymal stromal cells express the neural ganglioside GD2: a novel surface marker for the identification of MSCs. Blood 2007 (PMID 17264296) | Fibroblast activation protein alpha identifies mesenchymal stromal cells from human bone marrow. British journal of haematology 2008 (PMID 18510677) | Human bone marrow mesenchymal cells express NG2: possible increase in discriminative ability of flow cytometry during mesenchymal stromal cell identification. Cytotherapy 2009 (PMID 19462316) | Prospective isolation of mesenchymal stem cells from human bone marrow using novel antibodies directed against Sushi domain containing 2. Stem cells and development 2013 (PMID 23406305) | Isolation of mesenchymal stromal cells (MSCs) from human adenoid tissue. Cellular physiology and biochemistry : international journal of experimental cellular physiology, biochemistry, and pharmacology 2013 (PMID 23572135) | Comparative analysis of gene transcripts for cell signaling receptors in bone marrow-derived hematopoietic stem/progenitor cell and mesenchymal stromal cell populations. Stem cell research & therapy 2014 (PMID 24405801) | Isolation and characterisation of mesenchymal stem/stromal cells in the ovine endometrium. PloS one 2015 (PMID 25992577)
Tissue: Bone marrow
Condition: normal

Marker genes (34):
- CD151 (CD151 molecule (Raph blood group)): experiment (PMID 29338788)
- NT5E (5'-nucleotidase ecto): reported as CD73; experiment (PMID 23572135, 24405801, 26303631, 29338788); review (PMID 31439548)
- ISLR (immunoglobulin superfamily containing leucine rich repeat): review (PMID 31439548)
- CD34 (CD34 molecule): experiment (PMID 23572135, 24405801, 26086188)
- Leukemia inhibitory factor receptor: experiment (PMID 16977637)
- SLC3A2 (solute carrier family 3 member 2): reported as CD98; experiment (PMID 29338788)
- CD14 (CD14 molecule): experiment (PMID 23572135)
- CSPG4 (chondroitin sulfate proteoglycan 4): reported as NG2; experiment (PMID 19462316)
- BSG (basigin (Ok blood group)): reported as CD147; experiment (PMID 29338788)
- CD59 (CD59 molecule (CD59 blood group)): experiment (PMID 29338788)
- CD81 (CD81 molecule): experiment (PMID 29338788)
- CD19 (CD19 molecule): experiment (PMID 23572135)
- KIT (KIT proto-oncogene, receptor tyrosine kinase): experiment (PMID 24405801)
- CXCL12 (C-X-C motif chemokine ligand 12): experiment (PMID 33301706)
- gp130: experiment (PMID 16977637)
- MSCA-1: experiment (PMID 26086188)
- PDGFRB (platelet derived growth factor receptor beta): experiment (PMID 33301706)
- Vimentin: experiment (PMID 29338788)
- CD276 (CD276 molecule): experiment (PMID 29338788)
- Fibroblast activation protein alpha: experiment (PMID 18510677)
- CD44 (CD44 molecule (IN blood group)): experiment (PMID 23572135, 26086188, 29338788)
- ITGB1 (integrin subunit beta 1): reported as CD29; experiment (PMID 29338788)
- NGFR (nerve growth factor receptor): reported as CD271; experiment (PMID 25992577, 26086188)
- SUSD2 (sushi domain containing 2): experiment (PMID 23406305, 26086188)
- HLA-ABC: experiment (PMID 29338788)
- THY1 (Thy-1 cell surface antigen): reported as CD90; experiment (PMID 23572135, 24405801, 26303631, 29338788); review (PMID 31439548)
- ANPEP (alanyl aminopeptidase, membrane): reported as CD13; experiment (PMID 29338788)
- GD2: experiment (PMID 17264296)
- CD47 (CD47 molecule): experiment (PMID 29338788)
- PECAM1 (platelet and endothelial cell adhesion molecule 1): reported as CD31; experiment (PMID 23572135, 24405801)
- beta-2-microglobulin: experiment (PMID 29338788)
- ENG (endoglin): experiment (PMID 23572135, 24405801, 26303631, 29338788); review (PMID 31439548)
- LEPR (leptin receptor): experiment (PMID 33301706)
- PTPRC (protein tyrosine phosphatase receptor type C): reported as CD45; experiment (PMID 23572135, 24405801, 26303631)
